# pancreatic triacylglycerol lipase deficiency

Organism: Homo sapiens
Source: GenCC gene-disease validity submissions

Genes (1):
- PNLIP (pancreatic lipase): limited (autosomal recessive, Ambry Genetics); strong (autosomal recessive, Labcorp Genetics (formerly Invitae)) PMID:24262094 PMID:25862608; moderate (autosomal recessive, PanelApp Australia) PMID:24262094 PMID:25862608

Identifier: MONDO:0013700
